Organism: Homo sapiens
Source: Harmonizome dataset GO Biological Process Annotations 2025
Set type: biological process
Association: gene-biological process associations from curated gene annotations
Measurement: association by literature curation

Genes (61):
NR1H3, PLA2G10, MFSD2A, SLC44A5, SLC44A4, PLA2G4C, CEPT1, GPLD1, CHPT1, LIPC, APOA2, LPCAT4, CHKA, LPCAT1, SH2D3C, LPCAT2, PON1, MBOAT7, MBOAT1, TMEM86B, LPCAT3, PLA2G5, PLA2G2A, PLB1, PLA2G1B,
PLAAT1, MBOAT2, PLA2G3, ABCA3, PNPLA8, PLAAT3, PEMT, PLA2G2E, APOA4, PLA2G4A, PLA2G15, APOA1, ENPP2, PLA2G2C, SLC44A1, GPAT4, PNLIPRP2, PLA2G4B, LCAT, PLAAT2, SLC44A2, NR1H2, PLA2G6, DBI, LPGAT1,
PLAAT4, PCYT1A, OC90, ABHD4, SLC44A3, PLA2G2F, PCYT1B, PLA2G7, ABHD3, CETP, PLA2G2D

Set: phosphatidylcholine metabolic process
The chemical reactions and pathways involving phosphatidylcholines, any of a class of glycerophospholipids in which the phosphatidyl group is esterified to the hydroxyl group of choline. They are important constituents of cell membranes. (Gene Ontology, GO_0046470)
Link: http://amigo.geneontology.org/amigo/term/GO:0046470
